microRNA set: RP11-56I23.1
Species: Homo sapiens
Database: miEAA, NPInter mature

microRNAs (1):
hsa-miR-106a-3p
